Set: regulation of lymphocyte mediated immunity
Species: Homo sapiens
Database: Harmonizome dataset GO Biological Process Annotations 2015
Description: Any process that modulates the frequency, rate, or extent of lymphocyte mediated immunity. (Gene Ontology, GO_0002706)
Link: http://amigo.geneontology.org/amigo/term/GO:0002706
Set type: biological process

Genes (96):
- PTPRC (protein tyrosine phosphatase receptor type C)
- MAP3K7 (mitogen-activated protein kinase kinase kinase 7)
- NECTIN2 (nectin cell adhesion molecule 2)
- FCER2 (Fc epsilon receptor II)
- BCL6 (BCL6 transcription repressor)
- MR1 (major histocompatibility complex, class I-related)
- NSD2 (nuclear receptor binding SET domain protein 2)
- LAMP1 (lysosome associated membrane protein 1)
- C4BPB (complement component 4 binding protein beta)
- HLA-F (major histocompatibility complex, class I, F)
- RIPK3 (receptor interacting serine/threonine kinase 3)
- WAS (WASP actin nucleation promoting factor)
- STX7 (syntaxin 7)
- NCR1 (natural cytotoxicity triggering receptor 1)
- PRKCZ (protein kinase C zeta)
- PVR (PVR cell adhesion molecule)
- IL12RB1 (interleukin 12 receptor subunit beta 1)
- IL27RA (interleukin 27 receptor subunit alpha)
- IL1B (interleukin 1 beta)
- CLC (Charcot-Leyden crystal galectin)
- STAT6 (signal transducer and activator of transcription 6)
- RSAD2 (radical S-adenosyl methionine domain containing 2)
- STAT5A (signal transducer and activator of transcription 5A)
- FZD5 (frizzled class receptor 5)
- IFNB1 (interferon beta 1)
- IL12B (interleukin 12B)
- THOC1 (THO complex subunit 1)
- C3 (complement C3)
- EXOSC3 (exosome component 3)
- XCL1 (X-C motif chemokine ligand 1)
- PAXIP1 (PAX interacting protein 1)
- ARRB2 (arrestin beta 2)
- CD28 (CD28 molecule)
- CADM1 (cell adhesion molecule 1)
- NOD2 (nucleotide binding oligomerization domain containing 2)
- B2M (beta-2-microglobulin)
- ZP3 (zona pellucida glycoprotein 3)
- FOXJ1 (forkhead box J1)
- FCER1A (Fc epsilon receptor Ia)
- P2RX7 (purinergic receptor P2X 7)
- SERPINB9 (serpin family B member 9)
- SERPINB4 (serpin family B member 4)
- ZBTB1 (zinc finger and BTB domain containing 1)
- FADD (Fas associated via death domain)
- PPP3CB (protein phosphatase 3 catalytic subunit beta)
- IL23R (interleukin 23 receptor)
- PIK3R6 (phosphoinositide-3-kinase regulatory subunit 6)
- TRAF6 (TNF receptor associated factor 6)
- SH2D1A (SH2 domain containing 1A)
- STAT5B (signal transducer and activator of transcription 5B)
- IL10 (interleukin 10)
- IL2 (interleukin 2)
- CLCF1 (cardiotrophin like cytokine factor 1)
- AZGP1 (alpha-2-glycoprotein 1, zinc-binding)
- CR1 (complement C3b/C4b receptor 1 (Knops blood group))
- AP1G1 (adaptor related protein complex 1 subunit gamma 1)
- FCER1G (Fc epsilon receptor Ig)
- HLA-G (major histocompatibility complex, class I, G)
- IFNA2 (interferon alpha 2)
- SUPT6H (SPT6 homolog, histone chaperone and transcription elongation factor)
- NDFIP1 (Nedd4 family interacting protein 1)
- CD226 (CD226 molecule)
- LILRB1 (leukocyte immunoglobulin like receptor B1)
- LTA (lymphotoxin alpha)
- IL23A (interleukin 23 subunit alpha)
- MICA (MHC class I polypeptide-related sequence A)
- TNF (tumor necrosis factor)
- PTPN6 (protein tyrosine phosphatase non-receptor type 6)
- HLA-E (major histocompatibility complex, class I, E)
- IL4 (interleukin 4)
- IL12A (interleukin 12A)
- IL20RB (interleukin 20 receptor subunit beta)
- CRTAM (cytotoxic and regulatory T cell molecule)
- LAG3 (lymphocyte activating 3)
- TRPM4 (transient receptor potential cation channel subfamily M member 4)
- NCR3 (natural cytotoxicity triggering receptor 3)
- HSPD1 (heat shock protein family D (Hsp60) member 1)
- SASH3 (SAM and SH3 domain containing 3)
- FOXP3 (forkhead box P3)
- MALT1 (MALT1 paracaspase)
- SH2D1B (SH2 domain containing 1B)
- TNFSF13 (TNF superfamily member 13)
- IL7R (interleukin 7 receptor)
- BTK (Bruton tyrosine kinase)
- CD40 (CD40 molecule)
- TGFB1 (transforming growth factor beta 1)
- APLF (aprataxin and PNKP like factor)
- VSIR (V-set immunoregulatory receptor)
- TRAF2 (TNF receptor associated factor 2)
- HPX (hemopexin)
- TBX21 (T-box transcription factor 21)
- TNFSF4 (TNF superfamily member 4)
- IFNG (interferon gamma)
- C4BPA (complement component 4 binding protein alpha)
- IL21 (interleukin 21)
- HFE (homeostatic iron regulator)
